Trans Fatty Acids
Homo sapiens, Enrichr library PhenGenI Association 2021

Set type: genes mapped to variants associated with a trait
Resource: https://www.ncbi.nlm.nih.gov/gap/phegeni

Genes (66):
INTU, RNA5SP169, HMGN2P8, JKAMPP1, LRCH1, RPP21, GMDS, DIAPH3, ZNF669, LOC101926975, CACNA1D, TEK, OR6N1, RPS3AP9, ACVR1C, HNRNPKP3, GPRIN3, ERBIN, MRPS36P2, CDH13, RPS4XP15, CYTIP, TRIM49, FGF1, MIR548AV,
TMEM258, PCDH8P1, FEN1, AKAP8P1, LOC101928923, FADS3, MYO18B, FADS2, MYRF, ADAM20P3, RPL9P23, KITLG, DIPK1A, TRIM39-RPP21, OR6N2, ARHGAP42, LINC00305, FADS1, RPA2P3, ZNF670, MIR8054, CASP10, CSMD1, SLC4A1APP2, TMTC3,
RYR3, RBM48P1, NLN, ARHGAP26, CCDC179, MARK2P15, RPS26P39, GATB, ZC3H11D, MIR611, TRIM53BP, OLFM4, GPR26, CDH4, CDH7, FBXO15
